# NFE2L3 (NFE2 like bZIP transcription factor 3)

Organism: Homo sapiens
Source: ChEA3 tissue library, circulatory
Content: genes co-expressed with the factor in samples of this tissue

Co-expressed genes (300):
CARD11, MCAM, PLXNA2, GLCE, CCDC85A, TENM3, FLNB, FAR2, CARD8, DOCK4, PKIA, EHD4, MYO5A, EPB41L3, FRMD5, HTR1B, STAB1, CDYL2, ACVRL1, CDH5, PCDH1, PRSS23, SNRK, FRMD4B, KIF13B,
TXNDC5, HYAL2, GALNT6, SASH1, CRIM1, ZNF702P, MFNG, NLGN1, ZDHHC13, HES2, SEMA3F, HHIP, TINAGL1, PRKX, TEK, IGF2BP3, RHOB, SCN8A, RASIP1, GALNT1, TAL1, SH3TC1, CCDC50, STYK1, GSDMC,
MAP4K2, ADGRL4, ICAM2, NRCAM, CERK, GBA2, MYO6, GFOD2, MECOM, PTK2, TECPR1, HCLS1, PDCL3P5, BCR, CDCA7L, ARFGEF3, AGPAT5, PCGF3, MAP3K3, MOV10L1, TJP2, SCARF1, RPS6KL1, SYTL4, ROBO4,
NSD2, PLD1, CD93, PRR29, IMPG1, CBX2, NES, CLCN4, UHRF2, UVRAG, INTS8, GBGT1, TBC1D30, SH2B3, PTTG1IP, PTPRE, EVA1C, PRKCH, SLC29A1, EPHB2, TDRD10, PGF, SHROOM2, MMRN2, PRXL2A,
RPS6KA3, EDN1, APAF1, SH2D3C, PHF6, ASPM, DNMBP, ITGA5, INPP5D, ERG, SH3RF3, MYEF2, EPHA4, ARHGEF28, PODXL, STK25, SNCA, HPCAL1, DCHS1, LSM11, C1orf115, GIMAP6, BMP6, TSPAN14, HIP1R,
CD99P1, LIMK2, FNBP1L, PGM2L1, GPR161, PRKACB, PARVB, TGFBRAP1, THBS1, S1PR1, ADAM15, BMAL2, CDK17, PPM1F, MYH9, APP, LYL1, SEC14L1, ABI3, TIPE1, GNAI2, ANXA3, ITPR2, KNL1, MGAT4A,
EHMT1, SPAAR, VRK2, SINHCAF, RP11-382A20.3, NBEAL2, BCL6B, FOCAD, ITGB3, FGD5, USP48, TRIM65, PPP2R2A, PDGFB, LYPD6, PECAM1, BMX, ME3, ADGRG1, TNPO1, PLPPR1, CDC42BPA, APBB2, EOGT, DOCK9,
NOD1, IGF2BP2, CENPE, PREX2, ARHGAP24, BCAR1, EPB41, PRKCE, SNAP23, ECE1, SIPA1, TNFRSF10C, CYRIA, KLHL3, ST6GALNAC3, LRRC8A, RNF144B, AC093724.2, TIE1, RAI14, IPO11, FES, ARPP19, ZFP92, NRG1,
SHROOM4, CLEC1A, GARRE1, IL18BP, NRN1, RP11-161H23.10, CNTNAP3P2, PLEKHG4, SMURF2, ITPRID2, AQR, ESPN, MSN, STX6, CAPN2, PKN3, SANBR, RGS12, ZBTB18, PALMD, MMS19, FZD4, PVR, KIAA1549, SHE,
SEMA6B, CUBN, ST6GAL1, TBC1D1, DNA2, DENND11, SPINT1, NOS3, SRPX2, RP11-61L23.2, TBC1D4, ARHGAP4, CHD7, CCNY, FAM131A, FAM43A, GOLM1, GRAP, ZDHHC2, UNC13B, WASHC4, RANBP6, FAM107B, PTPRB, SPTBN2,
YPEL2, POGK, HSPG2, FLT1, CR848007.2, SLC35F2, CTBP2, HOXB4, MMRN1, AFAP1L1, TSPAN15, NSMCE4A, PTPRF, PREX1, MERTK, ZNF792, DUSP6, IGF2BP1, USP25, TNFRSF10B, PLA2G4C, IFFO2, MCTP1, NLRP2, EFEMP1,
ELMO1, PPP1R16B, LINC03124, GRAMD1C, PDS5A, TTLL5, ARHGAP29, LRRC8C, MEX3D, TMEM255B, SPTLC2, ARHGEF15, PKIG, DIPK2B, TOX, GIMAP2, ZSCAN16, L3MBTL3, POLG, CASP7, RPEP4, ADSS2, TNFSF15, PLEKHA8, MGAT5
